# presumptive diencephalon

Organism: Danio rerio
Source: FishEnrichr library Anatomy GeneRIF Predicted zscore
Set type: genes predicted for the term from their co-expression with genes already linked to it

Genes (44):
- gpc4 (glypican 4)
- ascl1b (achaete-scute family bHLH transcription factor 1b)
- yap1 (Yes1 associated transcriptional regulator)
- mdka (midkine a)
- her8a (hairy-related 8a)
- fgfr2 (fibroblast growth factor receptor 2)
- gli2a (GLI family zinc finger 2a)
- nr2f1a (nuclear receptor subfamily 2, group F, member 1a)
- net1 (neuroepithelial cell transforming 1)
- isl2a (ISL LIM homeobox 2a)
- znf503 (zinc finger protein 503)
- dld (deltaD)
- ascl1a (achaete-scute family bHLH transcription factor 1a)
- dla (deltaA)
- tfap2a (transcription factor AP-2 alpha)
- pitx3 (paired-like homeodomain 3)
- notch3 (notch receptor 3)
- boc (BOC cell adhesion associated, oncogene regulated)
- col4a5 (collagen type IV alpha 5 chain)
- meis1b (Meis homeobox 1 b)
- wls (Wnt ligand secretion mediator)
- crabp2a (cellular retinoic acid binding protein 2, a)
- smo (smoothened, frizzled class receptor)
- pou3f2b (POU class 3 homeobox 2b)
- cdh2 (cadherin 2, type 1, N-cadherin (neuronal))
- gbx2 (gastrulation brain homeobox 2)
- nr2e1 (nuclear receptor subfamily 2, group E, member 1)
- gsx1 (GS homeobox 1)
- sae1 (SUMO1 activating enzyme subunit 1)
- foxc1a (forkhead box C1a)
- pcdh18b (protocadherin 18b)
- dlx3b (distal-less homeobox 3b)
- epha4a (eph receptor A4a)
- cdon (cell adhesion associated, oncogene regulated)
- sox2 (SRY-box transcription factor 2)
- dlx5a (distal-less homeobox 5a)
- neurog1 (neurogenin 1)
- cemip2 (cell migration inducing hyaluronidase 2)
- prdm12b (PR domain containing 12b)
- sox11a (SRY-box transcription factor 11a)
- rpl36 (ribosomal protein L36)
- hoxd4a (homeobox D4a)
- wnt5b (wingless-type MMTV integration site family, member 5b)
- col4a6 (collagen, type IV, alpha 6)
